Organism: Rattus norvegicus
Source: Alliance of Genome Resources disease annotations
Evidence codes: IEA electronic annotation

Associated genes (1):
- Kcne1 (potassium voltage-gated channel subfamily E regulatory subunit 1): implicated via orthology, IEA based on KCNE1 (Hsa)

Disease: long QT syndrome 5
A long QT syndrome that has material basis in dominant inheritance of mutation in the KCNE1 gene on chromosome 21q22.12.
Identifier: DOID:0110647
Synonyms: LQT5
Parent terms: is a autosomal dominant disease; is a digenic disease; is a long QT syndrome
